GO term: regulation of blood coagulation
Species: Xenopus laevis
Database: Gene Ontology annotations
Description: Any process that modulates the frequency, rate or extent of blood coagulation.
Identifier: GO:0030193
Parent terms: is a regulation of response to external stimulus; is a regulation of coagulation; is a regulation of wound healing; is a regulation of hemostasis
Regulates: regulates blood coagulation
Child terms with annotated genes: positive regulation of blood coagulation (2); negative regulation of blood coagulation (6); regulation of fibrinolysis (2)
Aspect: biological process
Evidence codes: IEA electronic annotation

Genes annotated directly (2):
- serpinc1.L (serpin peptidase inhibitor, clade C (antithrombin), member 1 L homeolog): acts upstream of or within, IEA
- serpinc1.S (serpin peptidase inhibitor, clade C (antithrombin), member 1 S homeolog): acts upstream of or within, IEA

Further genes annotated to more specific terms (8):
cpb2.L, cpb2.S, serpine2.L, serpine2.S, serpinf2.L, serpinf2.S, tmx1.L, tmx1.S
